positive regulation of fertilization
Danio rerio, Gene Ontology annotations

Any process that activates or increases the frequency, rate or extent of fertilization.

Identifier: GO:1905516
Synonyms: positive regulation of syngamy; up regulation of fertilization; up regulation of syngamy; up-regulation of fertilization; up-regulation of syngamy; upregulation of fertilization
Parent terms: is a regulation of fertilization; is a positive regulation of reproductive process
Regulates: positively regulates fertilization
Aspect: biological process
Evidence codes: IGI genetic interaction; IMP mutant phenotype; ISS sequence or structural similarity

Genes annotated directly (4):
- dcst2 (DC-STAMP domain containing 2): acts upstream of or within, IGI with ZFIN:ZDB-GENO-230425-11 PMID:35393517; IMP PMID:35393517
- vtg3 (vitellogenin 3, phosvitinless): acts upstream of or within, IMP PMID:31380595
- lhfpl2a (LHFPL tetraspan subfamily member 2a): involved in, ISS
- prdm9 (PR domain containing 9): involved in, ISS
